Organism: Homo sapiens
Source: Enrichr library BioPlex 2017
Set type: proteins that physically interact with the named protein or belong to its complex
Resource: http://bioplex.hms.harvard.edu/

Genes (38):
- IPPK (inositol-pentakisphosphate 2-kinase)
- SLC35F2 (solute carrier family 35 member F2)
- LCLAT1 (lysocardiolipin acyltransferase 1)
- RNF170 (ring finger protein 170)
- TMEM208 (transmembrane protein 208)
- DAZAP2 (DAZ associated protein 2)
- CD63 (CD63 molecule)
- POMK (protein O-mannose kinase)
- ATP12A (ATPase H+/K+ transporting non-gastric alpha2 subunit)
- MAS1 (MAS1 proto-oncogene, G protein-coupled receptor)
- CD47 (CD47 molecule)
- TTYH3 (tweety family member 3)
- TUBA3C (tubulin alpha 3c)
- CERS6 (ceramide synthase 6)
- ARL6IP5 (ARF like GTPase 6 interacting protein 5)
- KTN1 (kinectin 1)
- ATP9A (ATPase phospholipid transporting 9A)
- MT-CO1 (mitochondrially encoded cytochrome c oxidase I)
- RMND1 (required for meiotic nuclear division 1 homolog)
- REEP5 (receptor accessory protein 5)
- TSPAN15 (tetraspanin 15)
- TSPAN17 (tetraspanin 17)
- ATP5F1B (ATP synthase F1 subunit beta)
- GNPTAB (N-acetylglucosamine-1-phosphate transferase subunits alpha and beta)
- HTR2C (5-hydroxytryptamine receptor 2C)
- PLSCR1 (phospholipid scramblase 1)
- LPAR1 (lysophosphatidic acid receptor 1)
- JPH1 (junctophilin 1)
- TSPAN5 (tetraspanin 5)
- NCAM1 (neural cell adhesion molecule 1)
- XYLT2 (xylosyltransferase 2)
- NDUFAF1 (NADH:ubiquinone oxidoreductase complex assembly factor 1)
- ATP5PB (ATP synthase peripheral stalk-membrane subunit b)
- SLC4A2 (solute carrier family 4 member 2)
- RTN4 (reticulon 4)
- SLC6A5 (solute carrier family 6 member 5)
- GPR21 (G protein-coupled receptor 21)
- YIPF4 (Yip1 domain family member 4)

Gene list: FAM134C
